Disease: type I complement component 8 deficiency
Species: Rattus norvegicus
Database: Alliance of Genome Resources disease annotations
Description: A complement deficiency that is characterized by deficiency of the alpha subunit of complement protein 8, which causes increased susceptibility to recurrent bacterial infections, especially to Neisseria meningitidis, and has material basis in autosomal recessive inheritance of mutation in the C8A gene, which produces the alpha subunit of complement component 8 important in forming membrane attack complexes.
Identifier: DOID:0060301
Synonyms: C8AG DEFICIENCY; C8 ALPHA-GAMMA DEFICIENCY; C8A-RELATED CONDITION; C8D1; C8 deficiency type I
Parent terms: is a hypersensitivity reaction type III disease; is a complement deficiency
Evidence codes: IEA electronic annotation

Associated genes (1):
- C8a (complement C8 alpha chain): implicated via orthology, IEA based on C8A (Hsa)
